Organism: Homo sapiens
Source: Rat Genome Database disease ontology annotations
Evidence codes: IAGP association of genotype and phenotype

Genes annotated directly (1):
- EFEMP1 (EGF-like fibulin extracellular matrix protein 1): IAGP from ClinVar PMID:28492532

Disease: Marfan Syndrome, Autosomal Recessive
Identifier: DOID:9007529
Synonyms: RECESSIVE MARFANOID SYNDROME WITH SEVERE HERNIATION
Parent terms: is a Marfan syndrome
